Organism: Rattus norvegicus
Source: Gene Ontology annotations
Aspect: molecular function
Evidence codes: IBA biological aspect of ancestor; IEA electronic annotation; ISO sequence orthology

Genes annotated directly (6):
- Prpf31 (pre-mRNA processing factor 31): enables, IEA; ISO
- Ddx39b (DExD-box helicase 39B): enables, ISO
- Gemin5 (gem (nuclear organelle) associated protein 5): enables, IEA; ISO
- Sart3 (spliceosome associated factor 3, U4/U6 recycling protein): enables, ISO
- Snu13 (small nuclear ribonucleoprotein 13): enables, ISO
- Prpf4 (pre-mRNA splicing tri-snRNP complex factor PRPF4): enables, IBA

Genes annotated directly: enables, IEA (629):
LOC120103195, Rnu6-318, LOC120093903, LOC120098448, LOC120095812, LOC120103214, LOC120094560, LOC120100129, LOC120097300, LOC120101150, LOC120098747, Rnu6-543, LOC120103385, Rnu6-198, LOC120102574, LOC120097648, LOC120094054, LOC120101183, LOC120094412, LOC120097314, LOC120095368, Rnu6-45, LOC120096092, Rnu6-826, LOC120093306,
LOC120096464, LOC120095376, LOC120102568, Rnu6-613, Rnu6-841, LOC120101209, LOC120097305, LOC120101188, LOC120097655, LOC120094977, LOC120093900, LOC120103211, LOC120099407, LOC120100164, LOC120099560, LOC120096099, Rnu6-173, LOC120093290, LOC120096752, Rnu6-131, LOC120093918, LOC120093314, LOC120096746, Rnu6-1286, LOC120095814,
LOC120097203, LOC120095375, LOC120100151, LOC120103199, Rnu6-946, LOC120099411, Rnu6-632, LOC120095507, Rnu6-433, LOC120100194, LOC120096869, LOC120100153, LOC120098047, LOC120103233, LOC120099041, LOC120093907, LOC120096456, LOC120096443, LOC120101201, LOC120093899, LOC120101146, LOC120101207, LOC120098050, Rnu6-1205, LOC120097318,
LOC120098436, LOC120096463, LOC120102600, LOC120095809, LOC120094872, LOC120098430, LOC120094862, LOC120094555, LOC120097646, LOC120097310, LOC120095361, LOC120099405, U6l9, LOC120094053, LOC120096759, LOC120095716, LOC120095362, LOC120096756, Rnu6-503, Rnu6-210, LOC120096450, LOC120101155, LOC120098743, LOC120099402, LOC120103221,
LOC120095820, LOC120094975, U6l12, LOC120099558, LOC120094986, Rnu6-806, Rnu6-8, LOC120093303, LOC120098667, LOC120094051, LOC120101961, LOC120100168, Rnu6-959, LOC120096758, LOC120093305, LOC120094860, LOC120101157, LOC120095504, LOC120093311, LOC120100145, LOC120097663, LOC120101151, LOC120099392, LOC120093308, LOC120098036,
LOC120098753, LOC120095367, LOC120098435, LOC120098441, LOC120095818, LOC120094978, Rnu6-561, LOC120101953, LOC120097198, LOC120096445, LOC120101159, Rnu6-249, LOC120103204, LOC120100123, LOC120095717, LOC120094863, Rnu6-641, LOC120094409, LOC120095364, LOC120096871, LOC120094407, LOC120095372, LOC120102590, LOC120096094, LOC120101166,
LOC120097296, LOC120098040, LOC120098045, Rnu6-1136, LOC120101161, LOC120096740, LOC120094410, LOC120103223, LOC120101154, LOC120098056, Rnu6-33, LOC120102576, LOC120093292, LOC120096095, Rnu6-75, LOC120097297, LOC120097659, LOC120100154, LOC120098434, Rnu6-698, LOC120099555, LOC120095499, Rnu6-856, LOC120099395, LOC120094401,
LOC120093922, LOC120095365, LOC120095506, U6l8, LOC120093910, LOC120098049, Rnu6-1195, LOC120096102, LOC120095351, LOC120094982, LOC120093279, LOC120101208, LOC120102587, Rnu6-546, LOC120096745, LOC120097652, Rnu6-783, LOC120101176, LOC120096454, LOC120099406, LOC120097316, Rnu6-588, LOC120102131, LOC120098428, LOC120103228,
LOC120103188, LOC120099430, LOC120099403, LOC120093289, LOC120097309, Rnu6-107, Rnu6-1267, LOC120093312, Rnu6-482, LOC120095715, LOC120096744, LOC120097311, LOC120097645, LOC120098431, Rnu6-492, LOC120093280, Rnu6-136, LOC120094558, LOC120098752, LOC120098669, LOC120103198, LOC120102581, LOC120098429, LOC120094973, LOC120100146,
LOC120097660, LOC120094417, LOC120097650, LOC120102561, LOC120094404, Rnu6-95, LOC120098042, LOC120100134, LOC120093285, LOC120096451, Rnu6-28, Rnu6-767, LOC120096465, LOC120095501, LOC120096755, LOC120101933, LOC120099413, LOC120101172, LOC120096446, LOC120102134, LOC120101148, LOC120101144, LOC120101168, LOC120097656, Rnu6-672,
LOC120095349, LOC120098046, LOC120103209, LOC120098038, LOC120097295, LOC120096872, LOC120102579, LOC120097193, LOC120102598, LOC120094867, LOC120093913, LOC120097315, LOC120102564, LOC120095819, LOC120095714, LOC120096369, LOC120094052, LOC120093296, Rnu6-985, LOC120097307, U6l11, LOC120094424, LOC120095354, LOC120101962, LOC120093921,
Rnu6-993, LOC120095503, LOC120094861, LOC120101945, Rnu6-891, LOC120093924, LOC120101948, LOC120093510, LOC120096368, LOC120096449, Rnu6-233, Rnu6-884, LOC120094981, LOC120094420, LOC120099414, LOC120098051, LOC120101182, LOC120095358, LOC120100142, LOC120093277, LOC120096874, LOC120101167, LOC120099429, LOC120099424, LOC120093298,
LOC120095369, LOC120098749, LOC120103207, LOC120103219, Rnu6-1168, LOC120093906, LOC120098037, LOC120102595, LOC120097649, LOC120099042, LOC120097308, LOC120100128, LOC120096757, LOC120097201, LOC120095813, LOC120099399, LOC120099556, LOC120096738, LOC120099040, LOC120101206, LOC120102583, LOC120101955, LOC120099046, LOC120098044, LOC120094050,
LOC120095373, LOC120101163, Rnu6-317, LOC120099409, LOC120103200, LOC120096093, Rnu6-446, LOC120095366, Rnu6-982, LOC120102132, LOC120101171, LOC120101165, LOC120100175, Rnu6-630, LOC120103386, LOC120095806, LOC120102572, LOC120096466, LOC120103203, LOC120100148, LOC120094983, LOC120094405, LOC120100195, LOC120094984, LOC120101192,
LOC120094976, Rnu6-572, LOC120093902, LOC120099557, LOC120098433, LOC120098750, Rnu6-26, LOC120098043, LOC120099393, LOC120101147, LOC120095505, LOC120102592, LOC120099400, LOC120096447, Rnu6-909, LOC120102593, LOC120103217, LOC120101934, LOC120101149, LOC120094562, LOC120100126, LOC120096870, LOC120093923, LOC120095363, LOC120103190,
LOC120103229, LOC120099559, LOC120098035, LOC120103206, LOC120103232, LOC120098447, LOC120101170, LOC120100199, LOC120096750, LOC120093276, LOC120099618, U6l6, LOC120094859, Rnu6-434, LOC120101160, LOC120094554, LOC120099419, LOC120096455, LOC120097200, LOC120094870, LOC120095378, U6l10, LOC120099423, LOC120100152, LOC120097299,
LOC120098054, LOC120103227, LOC120102594, LOC120098745, LOC120093927, Rnu6-936, LOC120096873, LOC120095502, LOC120102571, LOC120101949, LOC120094553, LOC120098442, LOC120096760, LOC120099394, LOC120099047, LOC120098423, LOC120103222, LOC120093917, LOC120093282, LOC120096754, LOC120093281, LOC120097204, LOC120099045, LOC120097664, Rnu6-525,
LOC120101145, LOC120093909, LOC120103189, LOC120097662, LOC120098751, LOC120096743, LOC120100125, LOC120103187, LOC120093901, LOC120101941, LOC120099398, LOC120102565, LOC120096747, LOC120093905, LOC120099404, LOC120094402, LOC120097306, LOC120097657, LOC120095810, U6l5, LOC120101162, Rnu6-760, LOC120093294, LOC120098444, LOC120099054,
LOC120097647, LOC120103194, LOC120096453, LOC120094408, LOC120096444, LOC120093293, LOC120103384, LOC120096751, LOC120102575, LOC120093911, LOC120102563, LOC120099397, LOC120098039, Rnu6-67, LOC120099420, LOC120093908, LOC120100140, LOC120095371, LOC120093300, LOC120102589, LOC120103197, LOC120098427, LOC120094411, LOC120096097, Rnu6-1001,
LOC120096101, LOC120100172, LOC120103186, LOC120099412, LOC120098432, LOC120093307, Rnu6-968, LOC120103201, LOC120096739, LOC120103192, LOC120097642, LOC120102586, LOC120103193, LOC120102573, LOC120100165, LOC120094985, LOC120094415, LOC120099422, LOC120094974, LOC120100150, LOC120100161, Rnu6-259, LOC120101970, Rnu6-1015, Rnu6-738,
Rnu6-524, LOC120093295, LOC120102605, LOC120101205, LOC120095815, LOC120098742, Rnu6-395, LOC120094559, Rnu6-799, LOC120100158, LOC120093284, LOC120098048, Rnu6-899, Rnu6-181, Rnu6-65, LOC120093315, LOC120097298, Rnu6-48, LOC120095357, LOC120096749, LOC120093287, LOC120096742, Rnu6-278, LOC120096748, Rnu6-1089,
LOC120094423, LOC120095816, Rnu6-651, Rnu6-722, LOC120102584, LOC120100171, LOC120102585, LOC120099390, LOC120093916, Rnu6-571, LOC120095709, LOC120099043, LOC120095353, LOC120098446, Rnu6-1158, LOC120096741, U6l1, LOC120098438, LOC120093928, LOC120099415, LOC120099044, LOC120093904, LOC120101181, LOC120099418, LOC120097301,
Rnu6-604, Rnu6-260, LOC120094864, LOC120103388, LOC120098437, LOC120095711, Rnu6-22, Rnu6-81, U6l4, LOC120096448, Rnu6-592, LOC120095360, LOC120101973, LOC120095713, Rnu6-1303, Rnu6-886, LOC120102133, LOC120099619, LOC120099051, LOC120095811, LOC120097303, LOC120095817, LOC120099410, LOC120101158, LOC120095359,
Rnu6-212, LOC120095710, LOC120097651, U6l3, LOC120096457, LOC120095807, LOC120094055, LOC120097304, LOC120099391, LOC120100155, LOC120099431, LOC120094979, LOC120097658, LOC120094421, LOC120095500, LOC120099426, LOC120094866, LOC120101966, LOC120096762, Rnu6-999, LOC120096875, LOC120097653, LOC120094556, LOC120094972, LOC120094049,
LOC120094980, LOC120093299, LOC120101950, LOC120093304, Rnu6-321, LOC120093288, LOC120101936, Rnu6-383, LOC120093283, LOC120098057, LOC120094869, LOC120100137, LOC120099428, LOC120100127, LOC120103205, LOC120094056, LOC120099048, LOC120098670, LOC120094557, LOC120101204, LOC120100169, LOC120095808, LOC120093897, LOC120100143, LOC120096452,
LOC120100182, Rnu6-480, LOC120101977, LOC120100124

Shown not to apply (1):
- Sart3 : enables, ISO

GO term: U4 snRNA binding
Binding to a U4 small nuclear RNA (U4 snRNA).
Identifier: GO:0030621
Parent terms: is a snRNA binding
